Organism: Caenorhabditis elegans
Source: Gene Ontology annotations
Aspect: biological process
Evidence codes: IBA biological aspect of ancestor

Genes annotated directly (1):
- dhfr-1: involved in, IBA

GO term: dihydrofolate metabolic process
The chemical reactions and pathways involving dihydrofolate, the dihydroxylated derivative of folate.
Identifier: GO:0046452
Synonyms: dihydrofolate metabolism
Parent terms: is a folic acid-containing compound metabolic process; is a dicarboxylic acid metabolic process
